# ABalapa

Organism: Caenorhabditis elegans
Source: WormBase anatomy annotations

embryonic cell

Genes expressed here (6):
- ceh-13 (Homeobox protein ceh-13): WBPaper00002941; WBPaper00003508
- egl-18 (Putative transcription factor egl-18): WBPaper00004833
- hcp-3 (Histone H3-like centromeric protein hcp-3): uncertain, WBPaper00005281
- nhr-2 (Nuclear hormone receptor family member nhr-2): WBPaper00040986 | uncertain, WBPaper00002779
- elt-6 (Transcription factor elt-6): WBPaper00004833
- lag-2 (Protein lag-2): WBPaper00002635

Genes expressed here: WBPaper00040986 (19):
hmg-11, sdz-38, mml-1, B0310.2, lsy-27, tbx-38, tbx-8, sdc-2, egl-27, tbx-11, sea-1, hsp-3, cnd-1, sdz-28, aptf-4, F38C2.7, tbx-37, his-72, skr-8

Identifier: WBbt:0006652
Parent terms: is a embryonic cell
